# myopodia present

Organism: Caenorhabditis elegans
Source: WormBase phenotype annotations

Animals exhibit ectopic plasma membrane extensions from muscle, these extensions are random projections that are thinner than the typical muscle arm.

Genes whose perturbation gives this phenotype (12):
- pat-6 (Paralyzed arrest at two-fold protein 6): (RNAi) WBPaper00027119
- soc-2 (Leucine-rich repeat protein soc-2): (RNAi) WBPaper00027119
- sem-5 (Sex muscle abnormal protein 5): (RNAi) WBPaper00027119
- egl-15 (Myoblast growth factor receptor egl-15;receptor protein-tyrosine kinase): (RNAi) WBPaper00027119
- ptp-2 (Tyrosine-protein phosphatase non-receptor type ptp-2): (RNAi) WBPaper00027119
- pat-2 (Integrin alpha pat-2): (RNAi) WBPaper00027119
- epi-1 (Laminin-like protein epi-1): (RNAi) WBPaper00027119
- unc-52 (Basement membrane proteoglycan;Basement membrane-specific heparan sulfate proteoglycan core protein;Ig-like domain-containing protein): (RNAi) WBPaper00027119
- lam-2 (Laminin-like protein lam-2): (RNAi) WBPaper00027119
- let-60 (Ras protein let-60): (RNAi) WBPaper00027119
- pat-4 (Integrin-linked protein kinase homolog pat-4): (RNAi) WBPaper00027119
- lam-1 (Laminin subunit beta-1): (RNAi) WBPaper00027119

Identifier: WBPhenotype:0001932
Parent terms: is a muscle cell morphology variant
